Organism: Mus musculus
Source: miEAA, GO Annotations indirect mature

microRNAs (21):
mmu-miR-122-5p mmu-miR-124-3p mmu-miR-125b-5p mmu-miR-126a-5p mmu-miR-136-5p mmu-miR-148a-3p mmu-miR-19a-3p mmu-miR-19b-3p mmu-miR-296-3p mmu-miR-297a-5p mmu-miR-298-5p mmu-miR-301b-3p mmu-miR-329-3p mmu-miR-340-5p mmu-miR-351-5p mmu-miR-362-3p mmu-miR-377-3p mmu-miR-425-5p mmu-miR-466q mmu-miR-494-3p mmu-miR-582-5p

microRNA set: leukocyte migration (GO:0050900)
